# rno-miR-455-3p

Organism: Rattus norvegicus
Source: miRDB v6.0
Method: targets predicted by MirTarget, scored from 50 to 100; a score above 80 is most likely real

Predicted targets, score 80 to 90 (22):
Chm Abcd3 Esm1 Colec12 Ezr Ctnnd1 Cnr1 Slc25a3 Mmp9 Rere Ftmt Ramac Zc4h2 Dlg4 Stk17b Pou3f3 Nova1 Lipi Fbxo42 Hoxc4 Srd5a2 Syne3

Predicted targets, score 90 to 100 (17):
Cox8c Cul3 Gabarapl2 Gtf3c2 Lrp2 Mob2 Nol4 Otub2 Pafah1b1 Prr5l Rtn4 Sar1a Slc12a2 Ssr1 Tenm3 Tesk2 Tpt1

Transcript models since retired from RefSeq, score 80 or more (1):
NM_139263
